MTHFR (Homo sapiens): relations recorded in MSigDB transcription factor motif sets

MTHFR has its expression controlled by NKX2-1; PAX4; TCF3.